Proximal Tubule Cell Epithelial Segment 3 - Kidney
Homo sapiens, Enrichr library HuBMAP ASCTplusB augmented 2022

Set type: marker genes of a cell type
Resource: https://hubmapconsortium.github.io/ccf-asct-reporter/

Genes (104):
- FXYD4 (FXYD domain containing ion transport regulator 4)
- FXYD2 (FXYD domain containing ion transport regulator 2)
- SLC17A3 (solute carrier family 17 member 3)
- FAM151A (family with sequence similarity 151 member A)
- ACSM2A (acyl-CoA synthetase medium chain family member 2A)
- AFM (afamin)
- KCNJ10 (potassium inwardly rectifying channel subfamily J member 10)
- ANKS4B (ankyrin repeat and sterile alpha motif domain containing 4B)
- A1CF (APOBEC1 complementation factor)
- SLC13A1 (solute carrier family 13 member 1)
- PAH (phenylalanine hydroxylase)
- FOLH1B (folate hydrolase 1B (pseudogene))
- SLC17A4 (solute carrier family 17 member 4)
- HPD (4-hydroxyphenylpyruvate dioxygenase)
- UGT2B7 (UDP glucuronosyltransferase family 2 member B7)
- SLC13A3 (solute carrier family 13 member 3)
- PRODH2 (proline dehydrogenase 2)
- UPP2 (uridine phosphorylase 2)
- RP11-397G17.1
- C3orf85 (chromosome 3 open reading frame 85)
- SLC22A24 (solute carrier family 22 member 24)
- SLC22A8 (solute carrier family 22 member 8)
- ALDOB (aldolase, fructose-bisphosphate B)
- CUBN (cubilin)
- SLC28A1 (solute carrier family 28 member 1)
- SLC6A19 (solute carrier family 6 member 19)
- ACY3 (aminoacylase 3)
- ACSM2B (acyl-CoA synthetase medium chain family member 2B)
- GLYAT (glycine-N-acyltransferase)
- FUT6 (fucosyltransferase 6)
- DDC (dopa decarboxylase)
- GLOD5 (glyoxalase domain containing 5)
- GPD1 (glycerol-3-phosphate dehydrogenase 1)
- PLA2G12B (phospholipase A2 group XIIB)
- NAT8B (N-acetyltransferase 8B (putative, gene/pseudogene))
- SLC7A9 (solute carrier family 7 member 9)
- SLC34A1 (solute carrier family 34 member 1)
- SLC7A13 (solute carrier family 7 member 13)
- CYP4A11 (cytochrome P450 family 4 subfamily A member 11)
- XPNPEP2 (X-prolyl aminopeptidase 2)
- SLC10A2 (solute carrier family 10 member 2)
- SATB2 (SATB homeobox 2)
- CLCNKA (chloride voltage-gated channel Ka)
- AZGP1 (alpha-2-glycoprotein 1, zinc-binding)
- AZGP1P1 (AZGP1 pseudogene 1)
- BHMT (betaine--homocysteine S-methyltransferase)
- ALDH8A1 (aldehyde dehydrogenase 8 family member A1)
- HNF4A (hepatocyte nuclear factor 4 alpha)
- PKLR (pyruvate kinase L/R)
- FMO1 (flavin containing dimethylaniline monoxygenase 1)
- DPYS (dihydropyrimidinase)
- CTXN3 (cortexin 3)
- CLRN3 (clarin 3)
- TM4SF5 (transmembrane 4 L six family member 5)
- PIPOX (pipecolic acid and sarcosine oxidase)
- SLC22A7 (solute carrier family 22 member 7)
- TMIGD1 (transmembrane and immunoglobulin domain containing 1)
- ENPP6 (ectonucleotide pyrophosphatase/phosphodiesterase 6)
- SLC23A1 (solute carrier family 23 member 1)
- ACMSD (aminocarboxymuconate semialdehyde decarboxylase)
- SLC22A6 (solute carrier family 22 member 6)
- GSTA2 (glutathione S-transferase alpha 2)
- SLC47A2 (solute carrier family 47 member 2)
- KCNH6 (potassium voltage-gated channel subfamily H member 6)
- GBA3 (glucosylceramidase beta 3 (gene/pseudogene))
- HAO2 (hydroxyacid oxidase 2)
- RNF186 (ring finger protein 186)
- SERPINA4 (serpin family A member 4)
- SLC22A12 (solute carrier family 22 member 12)
- ACSM5 (acyl-CoA synthetase medium chain family member 5)
- NAT8 (N-acetyltransferase 8 (putative))
- SLC5A12 (solute carrier family 5 member 12)
- SLC5A10 (solute carrier family 5 member 10)
- MOGAT1 (monoacylglycerol O-acyltransferase 1)
- BBOX1 (gamma-butyrobetaine hydroxylase 1)
- SLC39A5 (solute carrier family 39 member 5)
- CYP4F2 (cytochrome P450 family 4 subfamily F member 2)
- SLC17A1 (solute carrier family 17 member 1)
- PLG (plasminogen)
- SLC22A13 (solute carrier family 22 member 13)
- SLC13A2 (solute carrier family 13 member 2)
- PCK1 (phosphoenolpyruvate carboxykinase 1)
- TMEM82 (transmembrane protein 82)
- KNG1 (kininogen 1)
- RERGL (RERG like)
- DAO (D-amino acid oxidase)
- CLCNKB (chloride voltage-gated channel Kb)
- SLC22A11 (solute carrier family 22 member 11)
- ALDH1L1 (aldehyde dehydrogenase 1 family member L1)
- FABP1 (fatty acid binding protein 1)
- UPB1 (beta-ureidopropionase 1)
- FCAMR (Fc alpha and mu receptor)
- SLC5A11 (solute carrier family 5 member 11)
- TMEM174 (transmembrane protein 174)
- AGXT2 (alanine--glyoxylate aminotransferase 2)
- SLC22A2 (solute carrier family 22 member 2)
- UMOD (uromodulin)
- NHERF4 (NHERF family PDZ scaffold protein 4)
- DMGDH (dimethylglycine dehydrogenase)
- ERICH4 (glutamate rich 4)
- F11 (coagulation factor XI)
- G6PC1 (glucose-6-phosphatase catalytic subunit 1)
- DIO1 (iodothyronine deiodinase 1)
- FOXI1 (forkhead box I1)
